Organism: Xenopus tropicalis
Source: Alliance of Genome Resources disease annotations
Evidence codes: IEA electronic annotation

Associated genes (4):
- ifng (interferon gamma): implicated via orthology, IEA based on IFNG (Hsa)
- il6 (interleukin 6): implicated via orthology, IEA based on IL6 (Hsa)
- il10 (interleukin 10): implicated via orthology, IEA based on IL10 (Hsa)
- slc4a1 (solute carrier family 4 member 1 (Diego blood group)): marker via orthology, IEA based on SLC4A1 (Hsa)

Further genes annotated to more specific terms (1):
- g6pd (glucose-6-phosphate dehydrogenase)

Disease: glucosephosphate dehydrogenase deficiency
A carbohydrate metabolic disorder that is characterized by abnormally low levels of glucose-6-phosphate dehydrogenase (abbreviated G6PD or G6PDH).
Identifier: DOID:2862
Synonyms: deficiency of G-6PD; deficiency of glucose 6 phosphate dehydrogenase; G6PD deficiencies; G6PD Deficiency; Glucose-6-Phosphate Dehydrogenase Deficiencies; Glucose 6 Phosphate Dehydrogenase Deficiency
Parent terms: is a carbohydrate metabolic disorder; is a congenital hemolytic anemia
Child terms with annotated genes: favism (1)
